GO term: actin cortical patch organization
Species: Candidozyma auris
Database: Gene Ontology annotations
Description: A process that is carried out at the cellular level and results in the assembly, arrangement of constituent parts, or disassembly of an actin cortical patch, a discrete actin-containing structure found at the plasma membrane in cells, at sites of endocytosis.
Identifier: GO:0044396
Synonyms: actin cortical patch organisation
Parent terms: is a cellular component organization; part of cortical actin cytoskeleton organization
Child terms with annotated genes: actin cortical patch assembly (2)
Aspect: biological process
Evidence codes: IEA electronic annotation

Genes annotated directly: acts upstream of or within, IEA (5):
B9J08_000587 B9J08_001432 B9J08_002203 B9J08_002608 B9J08_004241

Further genes annotated to more specific terms (2):
B9J08_000561, B9J08_005213
